Gene set: Decreased Circulating Alanine Transaminase Level MP:0002942
Species: Mus musculus
Database: Enrichr library MGI Mammalian Phenotype Level 4 2024
Set type: genes associated with a phenotype
Resource: http://www.informatics.jax.org/

Genes (76):
- Abhd17c (abhydrolase domain containing 17C)
- Agpat3 (1-acylglycerol-3-phosphate O-acyltransferase 3)
- Agtr2 (angiotensin II receptor, type 2)
- Amfr (autocrine motility factor receptor)
- Ano3 (anoctamin 3)
- Asl (argininosuccinate lyase)
- Atp5if1 (ATP synthase inhibitory factor subunit 1)
- Baz2b (bromodomain adjacent to zinc finger domain, 2B)
- C3 (complement component 3)
- Camk1 (calcium/calmodulin-dependent protein kinase I)
- Casp8 (caspase 8)
- Ccr2 (C-C motif chemokine receptor 2)
- Chd7 (chromodomain helicase DNA binding protein 7)
- Chdh (choline dehydrogenase)
- Cnpy2 (canopy FGF signaling regulator 2)
- Cog2 (component of oligomeric golgi complex 2)
- Dbn1 (drebrin 1)
- Dusp1 (dual specificity phosphatase 1)
- Eif4e3 (eukaryotic translation initiation factor 4E member 3)
- Esco1 (establishment of sister chromatid cohesion N-acetyltransferase 1)
- Fasl (Fas ligand)
- Fbxo42 (F-box protein 42)
- Fkbp9 (FK506 binding protein 9)
- Foxn1 (forkhead box N1)
- Fto (FTO alpha-ketoglutarate dependent dioxygenase)
- Ftsj1 (FtsJ RNA 2'-O-methyltransferase 1)
- G0s2 (G0/G1 switch gene 2)
- Ide (insulin degrading enzyme)
- Kazn (kazrin, periplakin interacting protein)
- Kctd9 (potassium channel tetramerisation domain containing 9)
- Kif21b (kinesin family member 21B)
- Kmt5b (lysine methyltransferase 5B)
- Ldha (lactate dehydrogenase A)
- Lhfpl4 (lipoma HMGIC fusion partner-like protein 4)
- Lrig1 (leucine-rich repeats and immunoglobulin-like domains 1)
- Ltbp1 (latent transforming growth factor beta binding protein 1)
- Lyplal1 (lysophospholipase-like 1)
- Macroh2a1 (macroH2A.1 histone)
- Mcm10 (minichromosome maintenance 10 replication initiation factor)
- Mocos (molybdenum cofactor sulfurase)
- Ms4a7 (membrane-spanning 4-domains, subfamily A, member 7)
- Msmp (microseminoprotein, prostate associated)
- Mtfmt (mitochondrial methionyl-tRNA formyltransferase)
- Myd88 (myeloid differentiation primary response gene 88)
- Nmi (N-myc (and STAT) interactor)
- Nf1 (neurofibromin 1)
- Nos1ap (nitric oxide synthase 1 (neuronal) adaptor protein)
- Nos2 (nitric oxide synthase 2, inducible)
- Nr2c2 (nuclear receptor subfamily 2, group C, member 2)
- Pde10a (phosphodiesterase 10A)
- Pex3 (peroxisomal biogenesis factor 3)
- Phactr1 (phosphatase and actin regulator 1)
- Pik3cg (phosphatidylinositol-4,5-bisphosphate 3-kinase catalytic subunit gamma)
- Prf1 (perforin 1 (pore forming protein))
- Ptpn11 (protein tyrosine phosphatase, non-receptor type 11)
- Rasal3 (RAS protein activator like 3)
- Rhbg (Rh family B glycoprotein)
- S100a16 (S100 calcium binding protein A16)
- Sar1b (secretion associated Ras related GTPase 1B)
- Setd1a (SET domain containing 1A)
- Sik3 (SIK family kinase 3)
- Slc25a21 (solute carrier family 25 (mitochondrial oxodicarboxylate carrier), member 21)
- Snx5 (sorting nexin 5)
- Sptbn1 (spectrin beta, non-erythrocytic 1)
- St18 (suppression of tumorigenicity 18)
- Tbc1d10a (TBC1 domain family, member 10a)
- Tlr2 (toll-like receptor 2)
- Tlr4 (toll-like receptor 4)
- Tmprss15 (transmembrane protease, serine 15)
- Tnfrsf1a (tumor necrosis factor receptor superfamily, member 1a)
- Trim27 (tripartite motif-containing 27)
- Trmt10a (tRNA methyltransferase 10A)
- Ufl1 (UFM1 specific ligase 1)
- Usp12 (ubiquitin specific peptidase 12)
- Zfp532 (zinc finger protein 532)
- Zkscan14 (zinc finger with KRAB and SCAN domains 14)
